# VPRBP

Organism: Homo sapiens
Source: miEAA, NPInter mature

microRNAs (15):
hsa-miR-1184, hsa-miR-149-3p, hsa-miR-1539, hsa-miR-1914-3p, hsa-miR-193a-3p, hsa-miR-211-5p, hsa-miR-2114-3p, hsa-miR-214-3p, hsa-miR-3136-5p, hsa-miR-3146, hsa-miR-339-3p, hsa-miR-367-3p, hsa-miR-569, hsa-miR-761, hsa-miR-892b
